GO term: motilin receptor binding
Species: Sus scrofa
Database: Gene Ontology annotations
Description: Binding to a motilin receptor.
Identifier: GO:0031788
Parent terms: is a G protein-coupled receptor binding
Aspect: molecular function
Evidence codes: IBA biological aspect of ancestor; IEA electronic annotation

Genes annotated directly (1):
- MLN (motilin): enables, IBA; IEA
